M.vrpaapp nucleus
Caenorhabditis elegans, WormBase anatomy annotations

nucleus of pedigree M.vrpaapp

Identifier: WBbt:0002239
Parent terms: is a nucleus; is a Nucleus; part of M.vrpaapp

Genes expressed here (1):
- sem-2 (Transcription factor sem-2): WBPaper00038130
